Organism: Mus musculus
Source: Enrichr library MGI Mammalian Phenotype 2017
Set type: genes associated with a phenotype

Genes (55):
Abcg1, Acot13, Adcy3, Akt1, Arrdc3, C1qtnf5, C3, Cav1, Ccar2, CCL13, Cidec, Cnot3, Col1a1, Crbn, Dgat1, Dnajc15, Dusp1, Foxo6, G0s2, Gatm, Gcgr, Hif1an, Irx3, Jund, Lep,
Maf1, Mapk8ip1, Mark2, Mark3, Mfsd2a, Mogat2, Mstn, Ncoa3, Ncor2, Noct, Nr2c2, Pask, Plin2, Pnrc2, Pparg, Prkab1, Prkar2b, Rcan2, Scd1, Sertad2, Sgms2, Sik3, Socs2, Sra1, Stard10,
Ticam1, Tlr2, Trpv1, Tsc22d3, Ucn3

Gene set: MP:0002310 decreased susceptibility to hepatic steatosis
